Phenotype: muscle cell of abdominal 2 dorsal oblique muscle 1
Species: Drosophila melanogaster
Database: FlyBase phenotype annotations (phenotypic class, or the anatomical structure affected)
Description: Any muscle cell (FBbt:00005074) that is part of some abdominal 2 dorsal oblique muscle 1 (FBbt:00058513).
Identifier: FBbt:00000694
Synonyms: A2 DO1 cell
Parent terms: is a muscle cell of A1-7 dorsal oblique muscle 1; is a abdominal 2 dorsal oblique muscle cell; part of abdominal 2 dorsal oblique muscle 1

Genes whose perturbation gives this phenotype (3):
- Dr (Drop): Dr<Δ68> PMID:9486795
- insc (inscuteable): insc<P49> PMID:9450926
- numb (numb): numb<S52F> PMID:16139215; numb<unspecified> PMID:9739121; numb<1> PMID:9450926; 2 more
